Organism: Homo sapiens
Source: Enrichr library Rare Diseases GeneRIF ARCHS4 Predictions
Set type: genes associated with a disease
Resource: https://www.ncbi.nlm.nih.gov/gene/about-generif

Genes (200):
RAB20, YIF1B, ASL, C2, FCGRT, MRPL4, SLC27A2, MRPL37, SLC43A3, IFRD2, MLXIPL, APOC3, APOC4-APOC2, GLYCTK, ITIH1, CPB2, TMT1A, EPHX1, GCHFR, ACP2, MCRIP2, SLCO2B1, SDHA, NR1H4, CTSA,
PCBD1, TMEM51, CYB5A, BHMT2, YDJC, GPAA1, SLC39A4, AURKAIP1, CDC45, SNRPB, PSMA7, PSAP, CYC1, GLMP, FUOM, PRAP1, MIF, HEXA, CFB, TMEM37, TK1, NR1H3, SUMF2, APOC2, PHB1,
HIBADH, LMAN2, KHK, CTSL, HEXB, HRG, DPP7, ADRM1, BCAP31, CYP2C18, SLC39A5, PC, TMEM82, C4B, THAP7, POLR2E, SLC22A1, EIF6, SLC25A1, SLC28A1, CYP4F2, PEPD, MPST, APCS, ISOC2,
MGST2, YIF1A, ADI1, GRN, DDOST, ABCG8, SERPINA4, TMEM139, LGALS3BP, AK2, NANS, AIFM2, CYP8B1, ABCC6, GJB1, BLVRB, CREB3L3, MDH2, HM13, HSD17B6, HNF4A, ASAH1, CHCHD2, CRYL1, TSPAN8,
CD63, TMEM176A, SPR, TREM2, NAGLU, C8B, RER1, NDUFV1, SLC38A3, HSD3B7, ATP1B1, PPIB, CMBL, GUSB, RARRES2, ACY1, CES2, ACP5, GBA3, CYP2C9, CBR1, ACSM5, GPX4, OSGIN1, SELENOP,
OTC, SDHB, SDS, TECR, GBA1, AGXT, UGT2B7, ABHD14B, SIL1, GUCD1, DNPH1, NDUFS8, MAT1A, UFD1, SLC29A1, PKLR, CISD3, NR1I2, ZDHHC12, FTL, CYP27A1, CD68, F12, SLC39A1, SLC22A7,
SEC16B, DDT, C1QA, IFI30, HAO1, ALDH4A1, CYP4A11, ITIH4, CREG1, C1QC, GSTO1, FAH, UGT1A4, FUCA2, DPYS, CTSD, SLC25A10, ALDH16A1, ACADS, POR, CCL15-CCL14, SEPHS2, POLD2, SDF2L1, CTSZ,
CAPG, LRPAP1, NUCB1, AGPAT2, AKR7A3, SLC25A5, ECHS1, KNG1, TUFM, PLG, APOC1, LGMN, HPN, SLC2A2, NPC2, NAXE, DGCR6L, MRPL12, VTN, AUP1, CLN6, PCK2, JOSD2, DCXR, TST

Set: Transcobalamin 1 deficiency
